Organism: Homo sapiens
Source: ChEA3 tissue library, other lower GI
Content: genes co-expressed with the factor in samples of this tissue

Co-expressed genes (300):
SPAG16 TMEM14A CAMLG RBMX2 RP11-80H18.3 FKBP7 STX8 KCNIP1 IFT52 IFTAP SMIM11B RPL35A UBE2T AC009133.22 C1orf54 DNAJC12 EEF1AKMT1 LDOC1 COMMD3-BMI1 GPX7 RPLP1 PAGE4 SNRPE BRK1 TMED1
MRPL32 NFKBIL1 POLR3GL DAMA-236L13.20 PSMG2 GARIN5A LSM2 HIKESHI MRPL22 TMEM14C ZNF22 RPL39L GTF2A2 ISCA2 MPV17 SWI5 CZIB RP11-1021N1.1 RPP25L TMEM60 HVCN1 SUMO2 NDUFB6 TCEAL8 RPA2
TRIAP1 MRPS6 LAGE3 VMA22 NPM3 CCDC28B DNAJC4 PSMG1 PRAF2 DEMA1 METAP1D C18ORF21 DNAJC30 PPIH CCDC59 PEMT DDAH2 POLR2K SEC61B DKKL1 C14orf119 HPF1 DCTN3 CHCHD6 MRPS14
FKBP3 STX10 SSR3 PPIC NUDT2 LSM6 KLF2P2 SYNGR1 HCFC1R1 COMMD6 BABAM1 CCDC51 NOB1 ING4 GSTT2 MRPL17 MTRES1 DNAJC19 DYRK4 PARP2 IFI27L2 CKLF EXOSC7 SNHG32 CNPY4
TMSB15A PLGRKT ZSWIM7 WBP1 GAL3ST4 C19orf48P AZIN2 RPS27 TXN TTLL1 HDDC2 HSD17B14 IP6K2 SUPT4H1 LYRM4 DUX4L26 RPL22 TCEAL7 RHBDL2 TMEM18 CLEC11A RP11-114H7.1 POLR2G ZNF581 TIMM9
C12orf57 SAMM50 RANGRF C8orf76 MRPL11 RP11-196G11.1 SNRPB2 WASHC3 SLC25A26 CFAP36 ACOT13 MRFAP1L1 UBXN1 XTBD1 ABITRAM NKIRAS2 AC027612.6 LSM5 SARNP BEX3 PUS3 BCL2L12 KRT17P2 HAX1 ARL3
MYL3 FKBP11 PHF5A STK16 PIN4 LYRM9 BORCS7 TIMM22 SARDH FLYWCH2 TCEAL5 PMS2P4 MYG1 NRM ANXA2R MAGOH MED31 SRPRB NSMCE1 CMC1 BACC1 A1BG RP11-864I4.1 MAGOHB POP5
THAP8 NABP2 CCNB1IP1 MRPL18 CA11 RNF25 WDR83OS TMEM256-PLSCR3 C1orf56 BOLA1 CENPW MRPL30 MRPS11 LYAR SMIM20 COPS9 TMEM39B CDKN2C ATOX1 RAB24 ZNHIT3 SNAP47 CUTA CUEDC2 COA5
BNIP1 POLR1D HMGXB4 MAMSTR COX7A1 EMC7 RTL8B HOXA10 ISOC2 NHP2 HDAC8 POMP ALKBH2 CAVIN3 GSTM5 PLPP1 ATAT1 NUDT1 MAGEH1 CCDC89 UQCC5 RBIS NDUFAF2 USE1 SNRPD2
FUOM AKR1B1 TCEAL1 R3HCC1 RPA3 ERCC1 COA4 VPS72 FIBP UQCRH RARRES2 TMEM126A LIN37 RP11-79P5.10 NUDT5 SPRYD7 NBDY G6PC3 PMF1-BGLAP GET3 NIFK ABHD8 F10 PKIG HSPE1
HAGHL COA6 COMMD1 PEX11B ATP5PO DCAKD MRPL47 MRPS28 TXN2 HAAO BCKDHA NDUFA8 DPYSL4 SPCS1 UQCC4 SNRPF SF3B6 TMEM9 SSR2 FMC1 EMP3 GAR1 ERGIC3 RP11-195F19.5 POLR2F
RPL26L1 MRPL16 NME1 DAD1 NPC2 RBP1 MRTO4 LSM10 ANAPC10 SMNDC1 UQCC2 EID1 ERICH6 PSMA1 TCEA2 CAMTA1 MRPL40 DNAJC8 MRPL13 DPM2 COX6C PDZD11 AC007906.1 ZCCHC9 ELP4

Transcription factor: ZNF691 (zinc finger protein 691)
